vesicle
Homo sapiens, Harmonizome dataset COMPARTMENTS Text-mining Protein Localization Evidence Scores

Any small, fluid-filled, spherical organelle enclosed by membrane or protein. (Gene Ontology, GO_0031982)

Set type: cellular component
Association: protein-cellular component associations from automated text-mining of biomedical literature
Measurement: association by text-mining

Genes (3247):
DNAH8 INS SYP CHGA NSF TYR SYT1 SLC18A2 ALPL ALB ALPP ALPG SYN1 ACR ACP3 TF RAB3A CALM1 CALM2 CALM3 LTF POMC ATP12A ATP4A FTH1
FTL PLA2G1B VAPA LAMP1 DBH VAMP2 SCG2 CHGB RAB27A NPS MGAM CD63 MPO STX1A SST SNAP23 TFRC VWF SLC17A7 CALCA ARF1 COX5A STX4 ATP11A VAMP3
TAC1 GCG MYO5A DECR1 SV2A LYZ AQP2 STXBP1 ABCC2 MARCHF7 PRL ABCC4 TH TYRP1 NT5E EEA1 SLC18A3 PMEL CPE CTSD NPY GAST ZP3 F8 ACHE
SELP SLC17A6 DNAJC5 RPH3A UNC13B CGB3 CGB8 CGB5 CGB7 RAB3D CCK ENO2 CAV1 AVP RAB1B RHO SNAP91 ARF3 SAR1A CSN1S1 AMPH EXOC3 VAMP1 ABCC3 GUSB
MSH6 PPY RAP2B ANPEP RAB1A SLC32A1 UNC13A NGF GP2 NAPA PF4 NPPA ABCC1 ANXA2 PENK REN PTH F2 LAMP2 PAM CYB5A MLPH SYN3 ANXA5 SH3GL2
ABCB1 CD79A ABCG2 PPBP DNAJC6 GNRH1 CTSG STX6 PRTN3 SCG5 CMA1 VAMP8 TRH F3 TGOLN2 CD4 CDKN2A SFTPC SYN2 SYT2 RAB8A CAT CHAT SV2B LNPEP
ABCB11 ANXA1 HSPA8 SYT4 STXBP3 RYR1 CTSB RAB27B ABCA3 DCT PLN EPS15 SEC13 LPA ZP2 GYPE ARF6 PRF1 LPO PDYN SRC PLEK BSN DNM2 STX3
BDNF RIMS1 SPAM1 DNM1 IAPP RAB5A M6PR OTX2 SLC17A8 ANXA7 ELANE VIP F5 HLA-B SYT7 NTS FURIN SYNJ1 FN1 CDC42 APOA1 EXOC7 SYTL4 HPS1 AKT1
SFTPB RAB11A RAC2 SYT3 MNX1 RAB3C RAB3B GOLPH3 SEC24B ITGAM SRGN GRP TNF MITF RAB2A EPX SLC30A3 TG PAX6 EGFR SLC2A1 ATP7A SOD2 ATG5 APOE
AP2M1 GAD2 AKAP13 G6PC1 INSR STX2 ATP6V0A1 EXOC2 KIF1A CPA6 PLA2G2A SCG3 PROS1 ZP4 MFGE8 MYO1G MLANA DCTN1 CPB1 CASQ1 GSTA2 SIX3 CASQ2 CLINT1 CYTH1
SV2C RNASE3 GSTA3 ABCA12 GSTA1 EXOC6 TES GSTA4 MBP PCSK2 ACRV1 POR ADCY2 MYO6 AP1M2 RAB10 BECN1 RALA ANXA6 ANK1 CA2 TBC1D4 CFTR YKT6 CEACAM8
RAB38 CTSC AP2B1 MRC1 LAP3 SLC11A1 MARCKS TSPO PROS2P COPE PIK3C3 ANXA4 FGF8 MGAT4C VPS4A LALBA CTSS CD9 PLTP RAC1 LRP2 ITGA2 SLC8A1 SHH GLB1
PNMT CD34 CD46 PTPRN CEBPE RAC3 LMAN1 SNAP25 DPP4 SYNPR CTSL BPI AZU1 STON2 ARHGAP45 SNAPIN TSG101 HBA2 VAMP4 AQP6 CPA3 CAMP HPS3 HDC VAX2
HBA1 HSPA4 ACE PGRMC1 PCTP ARRB2 HAS1 HLA-A IGF2R AQP1 SLC4A1 CD81 EXOC5 IGF2-AS PLD2 OCA2 GLTP ITGA2B STX5 FLOT1 TLR2 SCP2 ADRB2 PLA2G10 CPLX1
GGT1 FGF1 F10 GOT2 BMP4 PLAT PI3 BLOC1S6 CANX MAPT PAX2 MAB21L1 IGKV1-17 CLCN3 BCHE NDUFB11 FLG SLC6A7 KLK11 PLD1 AP3B1 MAP2 SCARB1 ADSL SLC30A8
CAV2 EPB41 ARRB1 GAL OTOF ULK1 GAK B3GAT1 CSF2 FOXE3 SYNGR2 CRH ABCB4 THBD VGF ZP1 SPAG9 HTT PRNP F2RL1 SERPINA4 PLA2G4A MYO5B IL1B SLC30A4
MAEA PLOD1 FIG4 UNC13D LDLR CR1 KIF5B RAB32 GAPDH APOH PIGR APP C5AR1 PCSK1 DOC2B CD44 SYCN COPB2 SLC2A2 ATP7B HMGA2 PLCD1 CXCL8 SOX17 SCAMP1
STX1B GPR143 LCT CTRL SLC11A2 ABCC5 TGFB1 SORT1 CAV3 CD36 PCLO PRKD1 IL2 GHRH FGF2 F9 ATG7 SCARB2 CALB1 CYP2B6 ERVW-1 AQP8 COPB1 RAB43 IKBKG
ICAM1 GBX2 LYST HPS4 SLC18A1 PLG PPFIA3 SMPD1 CD86 COA8 PSMA7 SNX9 MYO7A PROM1 DDC GBA1 SI RNASE2 ABCA1 RAB25 CLC NOTCH1 TNFSF13B NPC1 KNG1
OPRM1 PYY VTI1B AQP5 SYT9 CD55 USO1 CPLX2 GOSR2 PICALM TAP1 PVALB MMRN1 CALR SUCLG2 SCFD1 LCAT VCL AQP3 CD68 PNLIP PPFIA1 MTOR MAP4 USE1
APOB CHRNA4 HGS MRPS7 RNASEH2A AQP4 HRAS ENTPD5 STXBP2 SLC10A1 SLC6A4 SAG NCAM1 MYO1E BPIFA2 TLR4 DYSF MYO1C HK1 ARPP21 SDF4 GDI2 DPY19L2 IGF1 VAMP7
EPN1 CD59 CASP3 BORA DTNBP1 VAX1 GPNMB HSPA9 SCAMP2 CRISP2 MAB21L2 CACNA1S LEP STXBP4 VPS54 CDH1 RHOQ CBL SYT6 IRGM APOA2 ZPBP SLCO1B1 CRY1 NCS1
SYK HIP1R SYTL2 FASLG SQSTM1 CADPS2 FOXM1 CEL EMX2 MLN PCSK6 GPX5 KRAS SLC24A5 FLOT2 ARF4 PACSIN1 STX7 SLC6A2 GPX4 SFTPD TP53 ENPP1 SLC34A2 LCN2
DAB2 VSX2 RAB6A PPA1 SLC22A6 ARFGAP2 RAB11B ST8SIA2 LORICRIN KRT38 SLC17A9 THY1 CAPS2 RAB26 CADPS HLA-C GIPC1 CBLIF F2R NOS3 PKM GSN MMP9 GPX1 TUBA1A
SH2D3C VPS52 SPP1 CARD17P TPH1 SERPINB1 MYLK SYPL1 HPS5 IZUMO1 PITPNB PRSS1 VEGFA GZMB PFN1 GNA15 PLP1 RABEP1 HIP1 GAP43 SLC30A1 SYT11 CHMP6 LPL ANXA11
SRI CORO1A GHRL CSN3 IVL PRDX6 ERC1 MUC5B UGT1A9 RAB3GAP1 GNA11 ACRBP WIPI1 UGT1A1 HSPD1 SERPINC1 TRIM72 EZR F7 CHMP4A BIN1 VPS53 ACTG1 CD80 GSC2
SEC24C ARSA ATG13 UGT1A7 ACTA1 APOC2 LGALS3 FOXA2 MC1R HPS6 PTPN3 RALB UGT1A8 MYD88 SLC34A1 SLC6A1 TRPV1 RYR2 SERPINE2 SELE ADAM2 DRD2 RCAN1 DLL1 CTTN
ACTB TLR9 KLK1 SYNGR1 GJA1 EHD1 SH3GLB1 STXBP5 ARF5 IL6 HLA-DMA VAMP5 WNT3A SYT5 GH1 TFPI UGT1A10 UGT1A4 SLC45A2 PCSK7 UGT1A5 THBS1 STX16 KTN1 ANXA3
ERBB2 PFN2 OCRL ATP2A1 MCOLN1 ADAMTS13 ESX1 ANGPT2 FPR1 MYO5C TCP11 NPC2 PTPN11 AHNAK RAB37 PITPNA TSHB AHSG TRDN LCK TCN1 CDH2 TBC1D1 MIP CHMP4B
SPATA16 ACP2 SCIN RAB23 VPS33B UGT1A3 SLC30A2 DNM1L LRRK2 CCL2 STX8 GRB2 KIF3A VPS16 AFP GNAQ WNT2B RAB13 PCDH8 GFAP ADCYAP1 RAB34 PFN4 SYNJ2 MGP
ATP6AP1 PLCZ1 FCGR2A GLS2 PCSK1N NTF3 SVOP OVGP1 KITLG CTSK AP1M1 FDX1 SYBU SLC25A16 CDSN AVPR2 CPD RAB21 RBSN FCGRT CLTB CST3 PKLR SLCO1B3 RIMS2
TMPRSS15 MME MB NECAP1 NEDD4 MAP1LC3B BET1 NOG ENGASE RAB28 ITPR1 GGA2 GLUL KDELR1 PTEN PTCH1 CLTC HCK TJP1 PACSIN3 CRYGS PYGL CHRD GRIP1 NPR1
RICTOR FKBP1A GABARAP GGA1 WASH7P KIF13B EDA RHOB AP1S1 BDH1 SLC20A2 P2RX7 SGTA WASH6P ICA1 MDH1 KIFC1 RAPGEF4 NNT SLC5A7 KLK3 KIF17 WASHC1 B2M SCGB1A1
PSEN1 GYPC DPAGT1 CEACAM1 TGM1 PYGB BLOC1S5 GLS FMN1 ATG12 VPS18 PYGM CLEC3A MARCKSL1 IL1A PIGA GUCY2C ATP8A1 DMD GRIA1 OSBP AQP7 CLEC10A CA4 ESR1
GNAS SEPTIN5 LEFTY1 ITPR3 CALB2 MIXL1 SEC23A NKX2-1 ALPI COMT STOM IL5 LYN NES CSNK2B HSP90AA1 CXCR2 PTPN9 CYLD CLEC2B RNPEP SLC35A2 CTSH CAMK2G CTSA
SLCO2B1 GCK FBP1 G6PD RAB22A RNASE1 ADA ARFGAP3 ADM HLA-DRB1 PLCB1 CPA2 EDN1 ENTPD1 ASTL PROC IL4 ADCY10 DNMBP CDK5 KAT5 ARHGAP1 HAP1 TTR GAPVD1
SLC35A1 TSKU RBP3 PTPRD RILP TLR3 ABCB6 MSN SLC22A8 HCRT FYN ASPSCR1 TRPC3 SNCB DMXL2 EXPH5 ZAN MMP2 IRS1 PITX2 STX18 LBR PICK1 PTPN12 NGFR
MDH2 AAK1 PCNA MYO1A RAB18 CHPF PLAU IRF6 BACE1 CD40 RGS19 GAD1 MUC1 FOXG1 SOX3 TNFRSF1A ITSN1 ACYP2 SLC30A10 FCGR3A RPE65 UMOD DYM TRHR ACYP1
FGF3 SPACA3 CTSE BSG CDK20 CSH1 SYNRG ABCC11 APOC3 CNR1 PLIN2 LHX2 WDR72 CREB1 SLC3A1 TACR1 P2RX1 FGF7 PLA2G2D KLK8 KIF1B MBTPS1 RIMS3 TNK2 GDNF
SLC5A1 UPK2 SLC10A2 EDEM1 TCN2 GOPC GSTM1 PITX3 VPS39 VPS35 MIF CPA1 ABCC8 PI4KB MMP8 TRIP10 DMBT1 GRK2 ATP2C1 REG3A AMY2A CDIPT WAS OCLN DNTT
RAB30 KIF13A SLC9A6 SLC2A5 SELL CSH2 PI4K2A ENTPD2 ATP6V0A2 FAM3C CA6 BAX KRT83 SPACA1 DNAJC5B ALDH8A1 SLC1A3 MYRIP INPP5D FOS VPS33A MBOAT2 RAB33A PTHLH PCLAF
DNM3 VPS4B PLA2G5 MAOA FES MREG GLA GPHN SLC1A5 S100A10 PTPA MSX2 CP PLIN3 WASL ANKRD27 TREH PRKN SLC1A2 FUT4 TMED10 CXCL1 HSP90B1 FLT1 ZFYVE26
DGKQ APOC1 SPARC GOLGA3 CHMP3 BMP7 LATS1 TBX5 PROX1 MYOF PCSK4 SEBOX TXLNA SERPINA5 PIK3R4 STX10 PARP1 SEC24A UNC13C TPO LEFTY2 C19orf48P APLP2 CD83 REG1A
FXYD1 PSAP SYT10 PGR AQP12A YES1 NDUFAB1 C3 CCL3 CLIP1 LYZL4 IGF2 CERK TXN EPGN CDC16 CXCL12 SCAMP5 TBC1D10A GOLGA5 NIPAL4 EDN3 AP2S1 SSTR2 CACNA1B
ARHGDIA SLC9A5 PPIB S100G TRIP11 COPA TNFRSF14 MIA3 CPA4 PRSS3 MYO1B MAN2A1 CLSTN1 SLC10A4 L1CAM ADAM10 CDH5 CHMP1A RAB31 CFD SEC16A GM2A VCAM1 CASK STATH
LHX1 NLRP3 DSG1 SCNN1A RAB20 RAB17 GABBR1 SDC2 C1QTNF5 UGCG TFAP2A GPR148 RAB7A RABAC1 PNN OXT MTSS1 AP3D1 HAMP KRT20 TMEM79 ZDHHC17 MCM8 PKD2 CA1
CTLA4 DNAJB6 CA8 ISL1 ATG16L1 RAB24 TPM1 REM1 KCP ARL6 BLOC1S3 CD209 EPN3 NLGN1 VPS11 GOLGA2 TULP1 GIP INPPL1 INPP5B PDSS1 NEDD4L PEBP1 INSM2 DNAJB1
P4HB COG3 IL2RG KRT7 GOLGA4 DKKL1 SOX2 ATP2A2 GPR162 AQP11 BCAP31 GRK4 AMELX MAF DCTN2 MCOLN3 ACTA2 PRSS58 LGALS7 PGC PTGDS ENTPD8 SLC16A3 CD177 YME1L1
BGLAP GABARAPL2 MGAT5 AMELY ATG14 CGA SLC39A6 POTEI SLC22A3 ECE2 ATN1 GPLD1 ECE1 CD2AP SEC24D ACT ADCY8 TBX1 SNCG UVRAG SOAT1 RAPGEF3 POTEF FCGR1A IFNA1
SYT12 SEC31A TECTA PARD6A SYNGR3 RAB11FIP1 PDGFRA CUBN AFTPH CSNK2A2 GSC GZMA SKAP2 GDI1 MERTK BBS2 WNT1 SAA1 P2RX2 CHRM2 SLC16A4 SSTR1 FGR NME2 RYR3
RCAN2 SHBG CD38 ODC1 FOLH1 IDH2 ALLC PKD1 AGTR1 ENTPD4 BCR FGFR2 DENND4C SNX1 LGALS4 SLC17A5 PLLP VCP ARSH MTTP WIPI2 SLCO4A1 GOLIM4 GAA PIP4K2A
ATP2A3 ABCG1 KIF3B CD82 SPINK5 TALDO1 INPP5A SGIP1 SP6 NBEA STAM MELTF KRT37 SMO CYS1 KCNK3 NRAS CLIC1 KLRC3 SPRY1 SLC26A3 APPBP2 GSTM2 RDX COG4
CD40LG CHMP2B CAMK1 SNF8 GRIN2B SERPINB6 CLDN7 ADCY3 ASGR2 RAB8B KCNQ1 S100A9 PIP5K1C RHOD ASGR1 GNAT3 PPT1 NLE1 ARCN1 CCR5 RESP18 VPS28 CA3 IDH1 PANX1
NCR3 CCIN TAMALIN PAX3 KLK7 CRYGD RET INTU VDR ABR CRYBB1 DBNL MAPK3 NTF4 F12 LEPR PNMA2 DGKA AKR1B1 NHERF1 SPTB BCL2L1 DSC3 ACTG2 NEXN
ALOX12B SRRM1 RIN3 CAST ADAP1 SLC4A3 SLC2A8 STX17 PATE4 CRYAA NMS CRP SELPLG AGT SLC47A1 ATP13A2 ADCY4 SH3GL3 DVL1 SEC23B DLST CTSV SHB BCS1L CD24
RAB40AL ANKFY1 ARFIP1 CD58 SLC15A1 CLGN ERG MADD WDR7 LHX5 CTBP2 NOD2 HEBP1 ADCY7 SHMT1 PATE2 HSD3B1 DDI2 DCXR KCNMA1 SRPX2 TLR7 ARHGAP18 ATP5PO SLC27A1
PPBPP1 CABIN1 VPS25 B4GALT5 PPIA AKT2 AGO2 MSX1 RGS4 NOS2 LMAN2 SCAMP3 RTN1 GCNT1 SLC7A4 RAB4B PKDREJ DVL2 PKN1 FABP6 LPCAT3 CTSZ PROCR CYBA SNCA
VANGL2 TNS1 LIPE UPK1B ZNF787 MUC2 KRT36 PDZK1 GJB6 LYZL6 RAB4A PDCD6IP CHL1 STAB2 SAR1B STS DMRTA1 HRH2 SEMG1 PISD KLC2 CAPN1 UPK1A RAB5C ATP6V1H
PKD1P6 RPIA FGFR1 RALGDS COPZ1 BTC RAB5B GP6 NR3C1 ATOX1 EPCAM FOXRED1 CCL5 PACS1 ATP10A CXCR1 GYPA IGHV3-30 FABP4 B4GALT6 IL10 RNF115 BDH2 UBE2S WNT5A
WT1 GOT1 CHMP2A FZD8 SLC6A19 AR NUCB2 FRY EHMT1 AP1S2 BCAP29 TTPA TNNT1 ADCY5 ADCY1 WNK1 KDR MUSK PGF ABAT LDHC INPP5K SRCIN1 JUN CD99
KRT8 ZNF77 UGGT2 SPA17 JAG1 KCNJ11 NDFIP2 COPZ2 B3GALNT1 AASDHPPT PLCG1 ECI1 RAP1A TYRO3 ESAM MAL DEFB4A AHRR CCL17 MICALL1 ANKH SYPL2 EN2 PRKD2 TEX101
CKB MAOB EXOC4 SCYL2 APEH SVOPL SNCAIP CD1B COG7 OR1J2 DHX9 LSR TNFRSF1B BICD1 GPHA2 GDF5 RPS6KB1 SLCO1C1 UROD HPR CAPN2 IL11 RACK1 CTNND1 KIF5C
ERF VPS45 PIK3C2A A2M PDP1 GLG1 NLRC4 PAH CACNA1A SPINK2 SNTB2 ACSL1 BLOC1S4 NHERF2 MCF2 METTL13 SOX1 TIPARP CATSPER1 NPHS1 TRPC6 STMN2 ADCY9 ATG101 VSX1
CALCOCO2 DAND5 FYRD1 GHR SNX19 ADGRL1 TFF2 CFH INA SPESP1 STARD13 SUPT20H ZHX2 BMP2 SLC9A9 DPEP1 SPTA1 CSN2 NCBP1 PDPN ATP8B3 TPSAB1 CPM LRBA NDST2
RLBP1 PCYT1A ELSPBP1 SERPINE1 CYTIP ENPP2 BRSK1 CD69 PTPN1 PPP1R12A MUC6 CYP26A1 NME1-NME2 PAK1 B3GAT2 GLIPR1 NR0B1 PIK3R6 DNASE1 PPP1CC SLC40A1 PTGS2 CROCC AP2A1 USP9X
CST4 PER2 FGF23 SCAMP4 TBK1 FGF4 IQGAP1 NCKIPSD RB1 PTF1A BLZF1 FLNA RARA KCNE1 CALN1 HYAL3 PEX3 AIM2 ATP10D COG6 RELN ERC2 LGMN SERPIND1 CHN2
PIWIL1 S100B LY75 FSCN1 CALY SCGB1D1 RAP2A KIFAP3 MIR223 SPACA4 NOS1 IGF1R RAX2 TIMP1 CEACAM6 SH3GL1 DUOX1 GGT2P ITGB3 PACSIN2 MARCHF11 MIA2 GOLGB1 MYO10 HTRA1
FOXH1 CD276 SLC9A3 ASAH1 CLCNKA ADORA1 B4GALT1 FOLR1 LRPAP1 HYAL2 SLC6A3 ECRG4 MCOLN2 RAB35 STMN3 REST MIR4315-2 MIR4315-1 CADM1 NPC1L1 SPG21 PDE4A TPD52 PIP APPL1
DYNLT4 C4B OTP SLURP1 GRM8 BICDL1 NACA3P TIMD4 SMPD3 RAB12 CHPT1 SGK3 SEC61A1 GRIA2 COL18A1 WASHC4 CALD1 DGKD CCL21 PF4V1 SAA2 MEIS2 ITGB2 CYP27B1 FSHR
SLC5A4 PTH1R P2RX3 ENTPD3 FGFR4 KRT5 NKD1 CLDN1 ANXA13 CBS ZMYM2 SLC25A20 UGT2B17 ADORA3 ARHGAP23 SLC35D3 DEFA4 RAB15 PTBP2 ARHGAP26 GMIP NLRX1 RER1 PRAF2 ARHGAP20
COPG1 SCYL1 ARHGAP25 ARHGAP12 ARHGAP19 SRGAP3 COPG2 CARD9 ARHGAP22 ARHGAP9 CELA1 ST8SIA6 ABCA7 SRGAP1 MORN2 ARHGAP6 SEPTIN3 GRM7 CORO7 ASIP ARHGAP17 SLC9B2 CCZ1B CCZ1 CYB561A3
CHN1 DEFA3 RABGGTA ARHGAP27 ST8SIA5 EOMES GGA3 AP1G1 RAB6C DPEP3 DPEP2 ZNHIT2 CYP51A1 KRTDAP CLEC7A SLC24A4 MELK PIK3R1 RAB41 WRNIP1 P2RY2 MIF4GD GSTM5 PTBP1 CABP7
ELOVL4 WBP2NL ALOXE3 BNC2 TNP2 CASP14 BHLHA15 PRM1 PLD4 ITSN2 EQTN CRISP3 FABP9 ATP6V1F TESMIN ACSL4 H1-7 TXNDC8 ACSM2A UTY SC5D ARHGAP15 GCNT4 KRT14 TSSK2
DYNLT2B PGAM4 SYT14 ARHGAP24 PAEP ZNF85 IGLV1-50 ARHGAP5 CNIH4 RHOU BATF2 PATE3 LYZL1 LYZL2 VSTM2A CAPN11 DYDC1 MNT NAPG XDH MRPL58 RAPSN AP2A2 SKIC2 HYAL4
DDHD1 TMED2 NAV2 EXOC8 SEH1L ARHGAP21 CSF3R DEF6 NUP85 TPST2 SLC35F1 SLC35A3 HPD STPG1 MCAM ASAP1 HAL KCTD7 PER1 GPAT2 OSTC SEC23IP DRG1 ZDHHC3 DUOX2
ZFP28 NPDC1 CHKA BCKDHA GOSR1 ARHGAP4 NBR1 NRDC PEX11B CHDH ADAR PI4KA P2RX4 DIS3 PIK3R2 PPA2 SKIC3 ERGIC2 EXOSC2 MAFG GLIPR1L1 AP1B1 SMR3B AP3M2 CSNK1G2
FGF22 AQR ARHGAP10 ZBTB14 MIDN FSHB PIP5KL1 CLEC3B WASHC3 CALCRL FA2H DENND4A STARD8 GHSR AGBL4 EXOC3L2 SH3GLB2 CD1C CAPN8 TFF1 RBFOX3 NUP107 NPPB SPNS3 MUC19
SEC14L1 P2RY14 SYTL1 STX19 TLR8 CSNK1G1 MAMDC4 MIR203A UNC93A MCFD2 AGAP1 PRB3 GPAT3 LYVE1 VIPAS39 SLC22A25 SLC2A12 FBXW9 UGDH TAPBP TOR1A EXOSC4 AZIN1 PRDM11 RFK
TSPAN7 SEPTIN6 ITLN2 LDLRAP1 RND2 KLHL12 PAX4 SLC22A24 RUBCN SERPINA3 SLC6A17 GIGYF2 POU4F2 HAND2 GPAM PHF5A CCL26 ALX1 ARFRP1 CELA3B POU4F1 BOC SLC22A23 DPH2 DOC2A
EXOSC5 SEC31B CTBP1 TSR2 GPR15 EXOSC8 TREML1 KCNC4 CRLF3 AP1S3 VMP1 RPH3AL MPPE1 NTSR1 SNX21 ABL2 SLC4A8 ALX4 MICAL3 PHLDB2 MIR210 NKD2 MYSM1 IGLV9-49 RASD1
RNF25 DKK1 SNX33 CYBB DIS3L2 NCDN PNCK GRIN2A CDK16 EXOSC3 SFTA2 MT3 GP1BA SLC6A5 DICER1 MEFV ISL2 NIPSNAP3A CYBRD1 NECAP2 PRDX5 LHX6 SYS1 MIR21 ATP6V0D1
STON1 UBQLN3 ZC3HAV1 UBAC1 CCDC88C ETV6 TRIM9 LRP5 HPCA TLR6 STAB1 DRD3 POU3F2 ARMC9 GRM3 GPR155 BTBD9 PGAP1 TMEM45A TLR1 TFF3 CHST7 PIP5K1B SLAMF8 XG
IL31RA PIP5K1A TSKS ZNRF2 KCNK9 ALDH3A2 PCDHA3 NF1 FBXL20 TRPM7 DCLK1 DIS3L NRXN1 CLIP2 MSH4 STEAP3 SGTB ZIC1 CST9 KIRREL1 BLOC1S1 A2ML1 XRN1 PRSS45P MON2
TMEM176B NCAPG MTBP NUP133 KCNJ13 ATP6V1E1 DEFA5 NRN1 SMCP SPECC1 PNPLA2 SLC9A7 THEM5 GCNT2 AP3B2 SCRG1 ATG4C MON1B KLK5 KIF1C DLG4 ZCCHC7 RILPL1 PDE4C GNL1
ZNRF1 CSTA ZBTB20 VAV1 KHSRP PNPT1 RACGAP1 GGN NCF4 EXT2 EDNRB SLC35G5 NOX5 WDR36 TEKT1 THPO DHFR SPINK13 VAV3 KRT32 DNAJA2 NUP37 ARAP1 HELB CORT
SCNN1G NUCB1 SHROOM2 CLPB KRT35 EXT1 GNRHR RAB36 NASP MAT1A EXOSC10 PDXP KLF2 PARN ST6GAL1 KLRK1 KIFBP SHD BAGE2 DHX36 TRAC EHD2 ATP6V1G1 BNIP1 SKIC8
RBBP9 CPVL CDK13 LCN6 NAIP CAGE1 PMCH THOP1 FLNB RAPGEF5 FPR2 UXT FUT5 ARFIP2 BSPH1 KIF25 LYPD4 TENT4A RDH5 CAPN7 SIGLEC7 PEG3 B3GALT4 TTC29 SLC48A1
MIR17 IFI30 RIMBP3 LYPD1 VDAC2 NPTX2 EXOSC9 ANXA8 MAGEA3 UBR7 COG8 H1-6 HLA-E TBC1D20 FCHO1 TBP FOXN1 AP1AR ADORA2B SH3KBP1 PRCC MAFF SLC25A29 DDX19B CLN8
CBARP OXER1 COG5 GNPDA1 ODAPH BPIFA1 CYTH2 GBP5 WDR83 CD207 GCM2 SSX2IP ALOX5AP TSPAN8 KDM5D LRRN3 DBN1 PSMB7 TSR1 MIR192 ST8SIA4 EDF1 LBP RILPL2 ULBP2
ATF1 IRX2-DT EPN2 KLC3 RBM7 CYYR1 S100A8 LRRC24 CWC15 SYTL5 SREBF2 CHMP4C FNDC3A KRT75 ADCYAP1R1 VSIG4 CLPP ANTXR1 ELMO1 KRT15 ETV1 RBKS ADRA2B YWHAB PPARGC1B
SLPI STAT3 BOLL XRN2 TPST1 SPINK1 BCL2A1 SETDB2 SCRT1 PHF13 PLXNC1 TBC1D10B CD19 PLEKHB1 AMPD2 RHBDD1 LSM1 MAP9 DHRS2 MAN2B1 CNOT10 VIT GCA PODXL MICA
SPR DCPS ALG12 MS4A2 TENT4B MALL NLRP10 IRF3 EVX1 SGMS2 MIR221 C1D C5 TXNDC16 G2E3 PADI6 WDR11 ANKRD49 APLN HVCN1 CYP46A1 CLVS1 ULBP1 DPP10 EIF4E1B
TFG NANOG ABHD14A PRUNE1 CCKAR CEBPD FOXB1 CHM RNF19B CDH17 GAS6 OGDH ZDHHC13 RHAG BATF3 MIR222 MIR22 GRSF1 STING1 MRAP HPSE PDE1A SLC1A4 IRF8 MSI2
SMPD2 SCARF1 GTPBP1 DLX1 KLK6 FLG2 DEFB103B ANAPC7 IRF2BP1 GPRC5B LY96 RUNX1 ITPRID2 IDE MIR19A RIC3 ATG2B OGT NRL PRRT2 CLCN2 MYH2 ATP6V0B CD1D HCFC1
FDXR STX11 EFNA3 SNRNP40 DDX53 SLC22A20P MTREX FOXP3 TSC2 FABP7 PCCA CRTAC1 MPHOSPH6 SLC30A7 SMAD5-AS1 JAK3 ZG16B PIGY LMX1B REG1B OPHN1 DAZL PDCD4 ATP6V0E1 ATP1A4
TRAPPC2 MARCHF8 GCDH CAMTA1 MMGT1 TMPRSS2 PRND LOC102724852 GYS2 MYOC NYNRIN MIR100 PRG3 WNT3 OLFM4 MSMB TCIRG1 HOXA1 APLNR FDFT1 MIR137 B4GALT3 B4GALT2 PABPN1 IGHG2
PKNOX2 DENND2B DCP2 NANOS3 CASD1 EEF1B2 MTR RFX1 FETUB LHX8 BST1 GSTO1 KRT80 EPHA3 CCNB2 CYP4F22 SLC26A2 ZCCHC8 DSC1 RUVBL1 TSPAN3 ANGPT1 CSNK1D MIR146A CCDC27
LGALS9 TRAPPC9 TNFRSF10D MYDGF DDX60 SMAD2 DOCK2 LAMP3 GDF9 TRIM33 HEPACAM PPCDC THBS4 GPHRB GPHRA ETFA IMPACT ELOVL3 HRNR PRDM14 NDFIP1 HDGF SNRNP200 CCL3L1 MIR214
CSDE1 GTF2IRD1 HOXD4 LRRC38 ALDH1A3 SSU72 NPHS2 RFC3 MYLK2 JMY ARL6IP5 NPM2 EXOC3L1 RFC5 PGLYRP1 RFC4 SOX6 BLVRB EDIL3 PREB DPY19L3 CHSY3 ZC3H18 HECW2 UAP1
PNMA6A MIR145 HSD11B1 DCHS2 CERS2 MUC13 POMT2 TMEM190 IGSF8 FAM8A1 PPARA SLC2A4 CARHSP1 WNT2 DOCK5 FNBP1 PFKFB4 HSPA2 RFC1 BAG6 ADAM17 LGALS3BP TNFRSF21 PYCARD USF2
CTRB2 FRZB CNOT1 MAP3K11 VNN2 CCDC88A ABCF2 TNFRSF10C EGLN1 ALPK1 FUT9 AKAP4 TXNDC17 ATP5F1E LILRA6 PABPC1 IGFBP7 DMBX1 CHST8 HOXD10 SLC35B4 ARRDC1 SETX PLA2G12A PCF11
MUC16 WBP2 MICB B4GALNT2 DCAF7 MIER1 WDFY2 CLASP1 ZNF185 TRIP12 BOD1 VARS1 RFC2 MIR130B ENOX1 ITLN1 STK31 CNGA1 ROR2 SDCBP MAGEE1 SEC22C RAMP2 CYLC2 DRC9
CUX1 SAC3D1 DLX5 LY9 PHF7 NRSN2 SYT8 CLPS CER1 RPTN RECK MTO1 FBXO43 ISG20L2 VASP DDX56 TBX6 REEP5 SPAG8 SH3RF1 UGGT1 NGB LGALS13 DEGS2 TREX1
MIR197 AMT SIX6 CTRB1 VASN TNIK SATB2 RAB2B PHTF1 PAFAH1B2 MLF2 CES2 LIG3 TPBG GADD45G ARPC2 ELAVL1 PAFAH1B3 TNP1 YJU2B ZNF436 GBA2 EMSY GPR83 PLA2G3
NLRP8 TMOD4 ATP6V1D AATF KIFC2 RTN4R GLRA3 SPANXA1 SPANXA2 PRKAB1 TRIM21 TRAP1 KCNK6 PTX4 BMPER PLVAP TIE1 AVL9 ZNF512 GLIS2 UNC93B1 GLO1 UHMK1 FASN CLASP2
PSMD8 GCSH SLC12A1 ABHD5 ARMC10 RBM23 RORC SP3 SLC13A3 SEC22A GLRB TUG1 GFI1 PIKFYVE SERPINA1 HLA-DRB4 HM13 UCHL3 VPS13A SNAP29 RAB40B SOCS5 UTP3 AKAP8 TNFRSF11B
MIR26B TEKT3 AICDA TMX2 LRRC59 MMP25 FANCL DEFB103A PROK2 MSI1 GABRA1 LIPT2 PRSS8 RUVBL2 TYSND1 PRM2 SUN5 HOXA2 MIR98 RD3 SPRR3 CIITA ING3 ZC3H14 PDGFB
CDC50A CSTF2T CLK3 FUT6 SHC1 COL11A2P1 COL11A1 HOXB9 ZFP36 DEFB126 HLA-DPB1 EPS8 KRT31 PDXK C7 AZGP1 HPN CRYZ CSF3 ZPBP2 KPNA6 GABRA3 XPNPEP1 WWP2 MFSD8
BHLHE41 SNX25 LGI3 ENG CLEC11A HYAL1 CAMK4 PIGB ATG9A FADS3 BMI1 COL3A1 DLX3 MPL TCOF1 NIP7 MIA ADAM9 ADAMTS10 RUNDC3A EPPIN RANBP9 GLIPR2 GPR32 SOS1
TMEM11 WNT4 HLX URM1 UCP2 VRK1 GGNBP1 H1-1 MAPK10 BMP5 NAB2 TBX2 INHBA MAP2K1 FTCD PAX9 TRMT61A CARTPT PTPN6 MAN2A2 EYA1 CYGB ADI1 TRIM32 MTA1
RBBP5 DDX1 CAPZA3 OPRK1 DYRK1B ARPC3 CD300LB CR2 CYB5R3 EBAG9 LGALS1 PPP1R14A TGM6 SH3PXD2B QTRT1 HLA-G C1QBP RASGRF1 CATSPER4 KCNB1 LCN8 TPT1 PPAN CST6 SCAP
CYP4F2 LYPD3 SLC2A11 OTOG SLC39A3 TNRC6B CIDEB MBL2 RGS9BP ST3GAL5 TECR RPL8 PMP2 GALNT3 IL33R ZNF692 BICD2 BTN1A1 GADD45A MIRLET7D GSAP TP53INP1 PRCD VTA1 PTPN7
NMU SELENBP1 ILF3 BEAN1 DDX4 HLA-DQB1 CREM MAFB C4BPA COLEC10 DUT CYP17A1 AMER1 DDX42 CD5L SMAD4 EMILIN1 PZP INSIG1 RAB33B CIDEC SLBP TRPC7 MORF4 HOXA5
SNX31 HCRTR2 XPNPEP2 CATSPER3 SUPT5H MALT1 ADAM15 KRT9 PLAUR EXOC1 CFC1 NEUROG1 SPAG11A GATA1 ACO2 ETF1 GRHL3 CD37 NOTCH3 RPP14 RPS13 KLKB1 PFN3 RPL19 YWHAH
CALR3 SREBF1 TLN1 CCNB1 PPP1R15B USP8 ASPA PINX1 MIR133B DUSP9 SPINT1 CCL18 MYCN PTGDR ACVR2A TFIP11 PDE4B NOTCH2NLA PLBD2 PHF21A UTP20 PHOX2A HIF3A KIF21B GSX2
CABP1 CD47 LAMA5 NCF2 A4GNT NOTCH2 TMPRSS13 AKT3 LDB1 OLIG2 SZRD1 PPARD DHX30 PLA2G15 CPB2 GDF2 SPAG11B TNFSF10 DMRT1 NDN JAM3 CARS1 BTG3 MRPL13 GNPAT
COMP SLC25A17 RGS1 HSF1 CRCP PKHD1 MIR27B SF3B3 FOXC1 CAPN5 CEPT1 USB1 BSCL2 ITGA3 RBMXL1 PGM1 PRDX4 RLN3 HAVCR1 PTPRN2 GPX2 TCHH ASCL1 CTBS GZMH
MAPK4 NDUFA5 C2 APC CNOT6 OSGEP DRD4 CSPG4 SEC16B ADORA2A CYP1A2 AREG CLN3 IFI16 KRT16 SPAG7 SIGLEC10 GZMK STK17B MUC7 GANC FFAR2 MIR183 DKK4 SPTLC2
PHB2 NUP153 FGF5 AGFG1 DUSP2 CLNK PLIN4 LSM7 RASA3 SFRP4 CXCL11 EPS15L1 IFNA17 NLRP4 PRICKLE1 NT5C1A GCOM1 LVRN STC2 CDON DDX3Y DDIT3 DBT TNFRSF11A TPM3
ITGA6 NOTCH4 GPS1 PDGFA KCNJ4 SNX17 ZFX CDK5R1 DUSP14 PATE1 RNASE6 SNX3 TAC3 SYNC NT5C ACTR2 SEPTIN7 SYT13 POU5F1B AURKAIP1 SAV1 ULBP3 MRM2 DNAH3 FOXC2
SPEF2 DDOST ARSL ERI1 SRSF10 MAPK8IP3 MIR107 CSNK2A1 TPSG1 PAX8 NAPSA UTS2 DKK3 SNPH FRS2 LXN LARGE2 LILRB2 CAND1 ECSIT UACA HRG SHANK3 CCL24 MIB2
MTMR4 CD247 DENND1A ECM1 PAK1IP1 EMP1 TRIM3 DNAAF10 SLC30A5 SYCP3 PIGG MCRIP2 NXF1 MRC2 CRHBP TARP CUL3 HTRA3 NINJ1 FYB1 OSTM1 KCNC1 ASIC1 MTHFS MMP12
MAST4 DLL4 SLIRP DRD1 GFM2 PGAM2 STRA8 IK SCN3B IGLL5 MMP1 CCL7 RASGRP3 IL4R EXOC6B MECP2 YWHAG WNT11 IFIT3 MRS2 RBMX SESN1 CLIC3 CDC25C TEKT2
SERPINF2 UBASH3B TTYH1 RPS6KA3 TIRAP VDAC3 UPF1 TP53I3 IL13 RAI1 LIPI VDAC1 ADGRG2 TNFAIP2 MARF1 SNED1 CD1E CLDN18 DBI ARSD CATSPER2 SEMA4A LIPA TNFRSF10A NEUROD1
EFEMP2 GNB5 IL3 CSAD DAB2IP INPP4A SRR CDK11A CDKN2B OSBP2 PDE4D RAB9A PDX1 SHANK2 GRB14 CHRNE KLF4 POU2F3 DLG5 MAEL DGKB PER3 NR6A1 INPP5J WFDC2
OCIAD1 NDST1 SVIP TFR2 SCGB3A1 NKX2-2 BASP1 AIRE GDF6 RAMP1 ITPR2 SGSM3 NLRP6 SPX CCNE1 LARS1 GTF2I SBDS VEZF1 SMN1 FOXL2 CCL22 TET3 CNOT2 SIL1
CNTN3 DPP7 CLEC9A DEK ANGPTL7 REPS1 USP14 ERVFRD-1 CACNG2 GRM2 EFNA4 NACAD HADHA MRPS31 DPP8 EWSR1 FST BPGM TFDP3 CLCN4 SCGB3A2 AMACR DPP9 PGAM1 LTV1
FYCO1 ERAP1 CPNE1 SSR1 OCM TMX1 BMP1 HNF1A PSMC1 SLC8A3 PNOC SNRPD2 PSMA2 NDUFB7 BMP15 SH2D1A UPF2 SHROOM3 DUOXA1 RNF19A PRAME ERP29 H2BC26 NOX1 H2BC18
H2BC5 H2BC9 TFEB RCC1 S1PR3 PLB1 H2BC7 H2BC4 CLEC12A HERC1 BIRC5 IFITM2 CCM2 NAGLU H2BC1 GLUD2 RAP1GAP UBE2I C4A ARID1A HACL2 PRKACA PSMB4 MGLL ADGRV1
CACNA1G TNKS2 SULT1E1 ABCG4 CD48 FCN1 ANKLE1 HMMR TPPP SORL1 AOPEP KCNJ3 IRF1 MAP1B IL22 LNX1 KCNC3 GLRA1 IGSF3 OCM2 CEACAM3 ANTXR2
